# PMC2923453__F1

Organism: Homo sapiens
Source: Harmonizome dataset PFOCR Pathway Figure Associations 2024
Set type: pathway
Association: protein-pathway associations extracted from figures in published literature
Measurement: association by literature curation

Molecular Pathways: Disrupting polyamine homeostasis as a therapeutic strategy for neuroblastoma (Pathway Figure Optical Character Recognition, )

Genes (13):
- AMD1 (adenosylmethionine decarboxylase 1)
- AZIN1 (antizyme inhibitor 1)
- MT-CO2 (mitochondrially encoded cytochrome c oxidase II)
- MYC (MYC proto-oncogene, bHLH transcription factor)
- MYCN (MYCN proto-oncogene, bHLH transcription factor)
- OAZ1 (ornithine decarboxylase antizyme 1)
- OAZ2 (ornithine decarboxylase antizyme 2)
- OAZ3 (ornithine decarboxylase antizyme 3)
- PAOX (polyamine oxidase)
- SAT1 (spermidine/spermine N1-acetyltransferase 1)
- SMOX (spermine oxidase)
- SMS (spermine synthase)
- SRM (spermidine synthase)

Study: PMC2923453
Link: https://pfocr.wikipathways.org/figures/PMC2923453__F1.html
